Organism: Xenopus laevis
Source: Gene Ontology annotations
Aspect: cellular component
Evidence codes: IEA electronic annotation; ISS sequence or structural similarity

Genes annotated directly (2):
- tmem53.S (transmembrane protein 53 S homeolog): located in, ISS; IEA
- tmem53.L (transmembrane protein 53 L homeolog): located in, ISS; IEA

Genes annotated directly: located in, IEA (13):
- cptp.L (ceramide-1-phosphate transfer protein L homeolog)
- gltpd2.L (glycolipid transfer protein domain containing 2 L homeolog)
- gltpd2.S (glycolipid transfer protein domain containing 2 S homeolog)
- itprip.L (inositol 1,4,5-trisphosphate receptor interacting protein L homeolog)
- itprip.S (inositol 1,4,5-trisphosphate receptor interacting protein S homeolog)
- nav3.L (neuron navigator 3 L homeolog)
- nav3.S (neuron navigator 3 S homeolog)
- sigmar1.L (sigma non-opioid intracellular receptor 1 L homeolog)
- syne1.L (spectrin repeat containing, nuclear envelope 1 L homeolog)
- syne2.2.S (spectrin repeat containing, nuclear envelope 2, gene 2 S homeolog)
- syne2.L (spectrin repeat containing, nuclear envelope 2 L homeolog)
- syne3.L (spectrin repeat containing, nuclear envelope family member 3 L homeolog)
- syne3.S (spectrin repeat containing, nuclear envelope family member 3 S homeolog)

GO term: nuclear outer membrane
The outer, i.e. cytoplasm-facing, lipid bilayer of the nuclear envelope; continuous with the endoplasmic reticulum of the cell and sometimes studded with ribosomes.
Identifier: GO:0005640
Synonyms: nucleus outer envelope; perinuclear membrane
Parent terms: is a nuclear membrane; is a organelle outer membrane; part of nuclear outer membrane-endoplasmic reticulum membrane network
